left/right axis specification (GO:0070986)
Caenorhabditis elegans, WormEnrichr library Coexpression Predicted GO Biological Process 2018

Set type: genes predicted for the term from their co-expression with genes already linked to it

Genes (80):
xpo-1 isw-1 let-526 top-1 tam-1 ergo-1 sup-17 sdc-1 lex-1 patr-1 ceh-38 meg-2 jmjd-2 hmp-2 fcd-2 ubr-5 let-418 rict-1 unc-84 unc-40 pola-1 efl-1 cyk-4 cdl-1 daf-18
alg-2 lag-1 cdc-14 ani-1 pole-1 mbk-2 lin-35 pbrm-1 mes-4 mcm-7 spat-3 sur-2 tlk-1 noca-1 scc-1 mcd-1 tol-1 coh-1 mcm-4 glp-1 top-2 ccr-4 zen-4 pqe-1 hsr-9
phf-10 rbr-2 dcap-2 hcp-6 emb-5 mrg-1 dpy-28 cam-1 pig-1 dpff-1 nasp-2 cbp-1 apr-1 lat-1 kle-2 srgp-1 sin-3 ced-9 hmr-1 npp-10 mtm-3 meg-3 npp-8 wnk-1 unc-71
icp-1 plk-1 vab-1 hel-1 gon-4
